deoxyribonuclease inhibitor activity
Macaca mulatta, Gene Ontology annotations

Binds to and stops, prevents or reduces the activity of deoxyribonuclease.

Identifier: GO:0060703
Parent terms: is a nuclease inhibitor activity
Aspect: molecular function
Evidence codes: IEA electronic annotation

Genes annotated directly (1):
- DFFA (DNA fragmentation factor subunit alpha): enables, IEA
